Compound: apomorphine
Species: Homo sapiens
Database: DSigDB
Evidence: approved drug, ChEMBL activity

Targets (7):
- MAPT (microtubule associated protein tau): Potency 22387.2 nM; Potency 17782.8 nM; Potency 19952.6 nM
- EHMT2 (euchromatic histone lysine methyltransferase 2): Potency 1412.5 nM
- CYP1A2 (cytochrome P450 family 1 subfamily A member 2): AC50 15848.9 nM
- CYP2D6 (cytochrome P450 family 2 subfamily D member 6 (gene/pseudogene)): AC50 12589.2 nM; Potency 12589.3 nM
- VDR (vitamin D receptor): Potency 35481.3 nM
- TP53 (tumor protein p53): Potency 6309.6 nM; Potency 25118.9 nM
- HSD17B10 (hydroxysteroid 17-beta dehydrogenase 10): Potency 25118.9 nM
